Germ Cell Undefined Human
Homo sapiens, Enrichr library CellMarker 2024

Set type: marker genes of a cell type
Resource: http://bio-bigdata.hrbmu.edu.cn/CellMarker/

Genes (19):
MEA1, KIT, SCARA5, RBMY1A1, PRDM1, TEX101, TEX11, PIWIL4, KLF17, EGFR, FABP9, NR6A1, PIWIL1, PIWIL2, DDX4, TDRKH, ZAR1, TEX19, TDRD1
